negative regulation by host of viral genome replication (GO:0044828)
Homo sapiens, miEAA, GO Annotations mature

microRNAs (2):
hsa-miR-222-3p, hsa-miR-221-3p
